Gene list: Human Inh L1-2 SST PRRT4
Species: Homo sapiens
Database: Enrichr library Allen Brain Atlas 10x scRNA 2021
Set type: marker genes of a cell type
Resource: https://portal.brain-map.org/

Up-regulated or higher (18):
AHR CALB1 CBLN4 CRYBG3 DENND2B DKK2 DTWD2 ELAPOR1 ERICH3 FANCL FNDC3B ITGAV KLF3-AS1 MARCHF4 RCAN1 SLC24A4 STK32B TANK

Down-regulated or lower (54):
- CNTN5 (contactin 5)
- NUS1 (NUS1 dehydrodolichyl diphosphate synthase subunit)
- KCNMB2 (potassium calcium-activated channel subfamily M regulatory beta subunit 2)
- ACTR3C (actin related protein 3C)
- GAD2 (glutamate decarboxylase 2)
- VAMP2 (vesicle associated membrane protein 2)
- CHSY3 (chondroitin sulfate synthase 3)
- REEP1 (receptor accessory protein 1)
- RPL29 (ribosomal protein L29)
- ARL6IP1 (ARL6 interacting reticulophagy regulator 1)
- C1orf21 (chromosome 1 open reading frame 21)
- RPL8 (ribosomal protein L8)
- LDLRAD4 (low density lipoprotein receptor class A domain containing 4)
- GABRA1 (gamma-aminobutyric acid type A receptor subunit alpha1)
- DLGAP2 (DLG associated protein 2)
- PLCB4 (phospholipase C beta 4)
- KIAA1958 (KIAA1958)
- RPL19 (ribosomal protein L19)
- RPL11 (ribosomal protein L11)
- SLC41A2 (solute carrier family 41 member 2)
- UNC5C (unc-5 netrin receptor C)
- DSCAM (DS cell adhesion molecule)
- RPS3 (ribosomal protein S3)
- RNF130 (ring finger protein 130)
- NACA (nascent polypeptide associated complex subunit alpha)
- PHYHIPL (phytanoyl-CoA 2-hydroxylase interacting protein like)
- FBXL2 (F-box and leucine rich repeat protein 2)
- RPL35A (ribosomal protein L35a)
- CHPT1 (choline phosphotransferase 1)
- ENOX1 (ecto-NOX disulfide-thiol exchanger 1)
- FLRT2 (fibronectin leucine rich transmembrane protein 2)
- SEZ6L (seizure related 6 homolog like)
- GPM6B (glycoprotein M6B)
- GUCY1A2 (guanylate cyclase 1 soluble subunit alpha 2)
- RASGRF1 (Ras protein specific guanine nucleotide releasing factor 1)
- VDAC2 (voltage dependent anion channel 2)
- GABRG3 (gamma-aminobutyric acid type A receptor subunit gamma3)
- FTH1 (ferritin heavy chain 1)
- FOXN3 (forkhead box N3)
- OSBPL1A (oxysterol binding protein like 1A)
- TMEM117 (transmembrane protein 117)
- RNF150 (ring finger protein 150)
- GNPTAB (N-acetylglucosamine-1-phosphate transferase subunits alpha and beta)
- SYP (synaptophysin)
- SH3RF3 (SH3 domain containing ring finger 3)
- GUCY1B1 (guanylate cyclase 1 soluble subunit beta 1)
- TTC28 (tetratricopeptide repeat domain 28)
- STXBP5-AS1 (STXBP5 antisense RNA 1)
- SMC3 (structural maintenance of chromosomes 3)
- CTSF (cathepsin F)
- SLCO3A1 (solute carrier organic anion transporter family member 3A1)
- MYH10 (myosin heavy chain 10)
- PLPPR4 (phospholipid phosphatase related 4)
- RBM4B (RNA binding motif protein 4B)
